mannosyltransferase activity
Escherichia coli K-12, Gene Ontology annotations

Catalysis of the transfer of a mannosyl group to an acceptor molecule, typically another carbohydrate or a lipid.

Identifier: GO:0000030
Parent terms: is a hexosyltransferase activity
Child terms with annotated genes: alpha-1,2-mannosyltransferase activity (1)
Aspect: molecular function
Evidence codes: IEA electronic annotation

Genes annotated directly (1):
- arnT (lipid IVA 4-amino-4-deoxy-L-arabinosyltransferase): enables, IEA

Further genes annotated to more specific terms (1):
- rffM (UDP-N-acetyl-D-mannosaminuronic acid transferase)
